# KBTBD8

Organism: Homo sapiens
Source: miEAA, miRTarBase mature

microRNAs (24):
hsa-miR-100-5p hsa-miR-10b-3p hsa-miR-1245a hsa-miR-224-5p hsa-miR-3145-3p hsa-miR-3152-5p hsa-miR-3689a-5p hsa-miR-3689b-5p hsa-miR-3689e hsa-miR-3689f hsa-miR-374b-5p hsa-miR-4282 hsa-miR-4330 hsa-miR-4445-5p hsa-miR-548az-5p hsa-miR-548n hsa-miR-548t-5p hsa-miR-6507-3p hsa-miR-6836-3p hsa-miR-7975 hsa-miR-8062 hsa-miR-8079 hsa-miR-99a-5p hsa-miR-99b-5p
